Organism: Homo sapiens
Source: miEAA, miRPathDB Reactome mature

microRNAs (4):
hsa-miR-938, hsa-miR-1-3p, hsa-miR-3171, hsa-miR-6886-3p

microRNA set: Reduction of cytosolic Ca++ levels
